# N,N-dimethylaniline monooxygenase activity

Organism: Candida dubliniensis CD36
Source: Gene Ontology annotations
Aspect: molecular function
Evidence codes: IEA electronic annotation

Catalysis of the reaction: N,N-dimethylaniline + NADPH + H+ + O2 = N,N-dimethylaniline N-oxide + NADP+ + H2O.

Genes annotated directly: enables, IEA (5):
CD36_18330, CD36_22100, CD36_85770, FMO1, SSP96

Identifier: GO:0004499
Synonyms: dimethylaniline monooxygenase (N-oxide-forming) activity; methylphenyltetrahydropyridine N-monooxygenase activity
Parent terms: is a oxidoreductase activity, acting on paired donors, with incorporation or reduction of molecular oxygen, NAD(P)H as one donor, and incorporation of one atom of oxygen
